Rett syndrome
Danio rerio, Alliance of Genome Resources disease annotations

A pervasive developmental disease that is characterized by normal early growth and development followed by a slowing of development, loss of purposeful use of the hands, distinctive hand movements, slowed brain and head growth, problems with walking, seizures, and intellectual disability.

Identifier: DOID:1206
Synonyms: autism, dementia, ataxia, and loss of purposeful hand use; autism, dementia, ataxia, loss of purposeful hand use syndrome; cerebroatrophic hyperammonemia; cerebroatrophic hyperammonemias; Rett's disorder; Rett's syndrome
Parent terms: is a pervasive developmental disorder; is a syndrome; is a X-Linked Intellectual Developmental Disorders
Child terms with annotated genes: congenital variant of Rett syndrome (1); developmental and epileptic encephalopathy 2 (1)
Evidence codes: IC inferred by curator; IEA electronic annotation; TAS traceable author statement

Associated genes (5):
- adipoqa (adiponectin, C1Q and collagen domain containing, a): marker via orthology, IEA based on ADIPOQ (Hsa)
- adipoqb (adiponectin, C1Q and collagen domain containing, b): marker via orthology, IEA based on ADIPOQ (Hsa)
- cdkl5 (cyclin dependent kinase like 5): implicated via orthology, IEA based on CDKL5 (Hsa)
- foxg1a (forkhead box G1a): implicated via orthology, IEA based on Foxg1 (Mmu)
- mecp2 (methyl CpG binding protein 2): implicated, TAS (fh232) PMID:23874272; TAS PMID:25948585; TAS PMID:26733807; 2 more | implicated via orthology, IEA based on MECP2 (Hsa), Mecp2 (Mmu), Mecp2 (Rno)
